Set: Prolonged QT interval
Species: Homo sapiens
Database: Enrichr library DisGeNET
Set type: genes associated with a disease
Resource: https://www.disgenet.org

Genes (20):
- GPC3 (glypican 3)
- DNAJC19 (DnaJ heat shock protein family (Hsp40) member C19)
- GPC4 (glypican 4)
- CACNA1C (calcium voltage-gated channel subunit alpha1 C)
- CALM2 (calmodulin 2)
- CAVIN1 (caveolae associated protein 1)
- SCN4B (sodium voltage-gated channel beta subunit 4)
- KCNJ5 (potassium inwardly rectifying channel subfamily J member 5)
- AKAP9 (A-kinase anchoring protein 9)
- TRPM4 (transient receptor potential cation channel subfamily M member 4)
- KCNQ1 (potassium voltage-gated channel subfamily Q member 1)
- CALM1 (calmodulin 1)
- KCNE1 (potassium voltage-gated channel subfamily E regulatory subunit 1)
- PHOX2B (paired like homeobox 2B)
- KCNJ2 (potassium inwardly rectifying channel subfamily J member 2)
- CAV3 (caveolin 3)
- KCNE2 (potassium voltage-gated channel subfamily E regulatory subunit 2)
- ANK2 (ankyrin 2)
- KCNH2 (potassium voltage-gated channel subfamily H member 2)
- SCN5A (sodium voltage-gated channel alpha subunit 5)
